Organism: Homo sapiens
Source: DisGeNET, all sources
Class: Disease or Syndrome

Score 0.3 or more (7):
CFH TSLP ALB CFB PON1 C1QA DNASE2

Score 0.1 to 0.3 (20):
FN1 ANGPT2 CDK2 CDKN1B CCR6 CCN2 EDN1 EP300 F5 IL1B CXCR1 MYOC PFN1 PRF1 CCL2 SPARC TGFBR2 PGM3 SOX18 LMNB2

Score below 0.1, mostly text-mined (30):
IGAN1, C3, IL6, AFP, AKT1, CGA, CSF3, CFHR1, HLA-DQB1, HLA-DRB1, HRAS, IGHG3, MMP9, MPO, PIK3CA, PIK3CB, PIK3CD, PIK3CG, PTEN, RIT2, TAGLN, THY1, VEGFA, VTN, VWF,
CFHR3, ADAMTS13, TLR9, CFHR5, RBM45

Disease: Glomerulonephritis, Membranoproliferative
UMLS: C0017662
